Organism: Homo sapiens
Source: Orphanet rare diseases and associated genes

Associated genes (3):
- CYP1B1 (cytochrome P450 family 1 subfamily B member 1): major susceptibility factor, PMID:19643970 PMID:22878448
- EFEMP1 (EGF-like fibulin extracellular matrix protein 1): disease-causing germline mutation(s), PMID:34923728
- MYOC (myocilin): disease-causing germline mutation(s), PMID:21730848

Disease: Juvenile glaucoma
A rare primary early-onset glaucoma characterized by early onset, severe elevation of intra ocular pressure of rapid progression, leading to optic nerve excavation and, when untreated, substantial visual impairment.
Identifier: ORPHA:98977
Parent terms: is a Primary early-onset glaucoma
